Phenotype: Cochlear aplasia
Species: Homo sapiens
Database: Human Phenotype Ontology gene annotations
Description: Absence of the cochlea, a spiral shaped cavity in the inner ear, owing to a developmental defect.
Identifier: HP:0011375
Synonyms: Absent cochlea
Parent terms: is a Aplasia/Hypoplasia of the cochlea

Genes with this phenotype in their diseases (1):
- GREB1L (GREB1 like retinoic acid receptor coactivator): hearing loss, autosomal dominant 80 (OMIM:619274, 2/2)
